ST segment elevation myocardial infarction
Homo sapiens, DisGeNET, all sources

UMLS: C1536220
Class: Disease or Syndrome

Score 0.3 or more (1):
LGALS3

Score 0.1 to 0.3 (4):
- CRP (C-reactive protein)
- ACE (angiotensin I converting enzyme)
- SERPINA5 (serpin family A member 5)
- P2RY12 (purinergic receptor P2Y12)

Score below 0.1, mostly text-mined (259):
LCN2, PLA2G15, ACSS2, ACCS, ALB, CST3, MPO, SERPINE1, APLN, AGTR1, AVP, CAD, IL10, MMP9, ST2, TNNI3, ADRB1, ADRB2, APCS, CYP2C19, DLD, EPO, IL6, ITGB2, LAD1,
SH2D1A, MTHFR, PLAT, PTX3, REN, TIMP1, TNF, GDF15, HTRA2, AIDA, MIR499A, AGT, ALDH2, APOA1, VPS51, CHGA, CHI3L1, CCN2, CX3CR1, DPP4, F2R, F3, FCGR3A, FCGR3B, GCG,
HP, HSPB1, IGFBP4, CCN1, IL1B, IL18, LPA, NR3C2, NPY, NPPB, PON1, CCL2, SDC1, SFRP5, SULT1E1, THBS1, VEGFA, PLA2G7, ADIPOQ, ESM1, MON2, AMACR, IL37, SCUBE1, MIR142,
MIR145, MIR21, EMSLR, ABO, ACACA, AGER, AHR, ANPEP, FASLG, ARSA, ATM, AXL, AZU1, BNIP3L, C3AR1, C5AR1, CA2, DDR1, SLC25A20, CALM1, CALM2, CALM3, CASP1, CAT, CD1A,
CD14, CD86, CD69, CDH6, CSF3, CTSS, DECR1, ELAVL2, F2, F8, FABP4, FABP3, FAP, FCN1, GAS6, GJA1, GPR3, HLA-B, HLA-DRB1, HMGB1, HPX, HSPB2, IGF1, IL1A, IL6ST,
CXCL8, IL16, IL17A, INSRR, ITGA2B, ITGAM, IVL, LAMB1, LCAT, LDLR, LPL, MB, MDK, MFAP4, MIF, MME, MMP2, MMP3, MMP12, MPI, MSMB, MYO1F, MVD, NOS3, NOTCH1,
NRDC, TNFRSF11B, PAPPA, PCYT1A, ABCB1, POU5F1, PPIA, PSPN, PSPH, REG1A, RPS4X, S100A1, S100A8, S100A9, TSPAN31, SCN5A, CCL5, SELP, SHBG, SOD2, SS18, STXBP3, SULT2A1, ABCC8, SYK,
TRA, TFF3, TFPI, THBD, CRISP2, TRI-AAT9-1, TTN, VASP, VIP, ZAP70, BTG2, CXCR4, FGF23, STC2, S1PR4, TNFSF10, TNFRSF10B, PROM1, WASF1, HSPB3, SELENBP1, PGLYRP1, IL33R, HDAC9, RIDA,
SPON1, FST, HPSE, FASTK, ADAMTS7, IRAK3, SIRT3, SIRT1, PADI4, SS18L1, C5AR2, GPR162, DESI1, NANS, CCHCR1, MARCHF1, VNN3P, BTNL2, ACKR3, TOR3A, MAPKAP1, FSD1, RIC3, NANOG, FERMT3,
FSD1L, SPZ1, ABCC11, MARCHF9, MUC16, SLITRK1, CST9, BPIFA2, SLC35G1, MARCHF10, PRSS55, PCSK9, TSPAN33, MIRLET7B, MIRLET7I, MIR134, MIR143, MIR146A, MIR155, MIR15A, MIR17, MIR183, MIR19B1, MIR23A, MIR23B,
MIR324, MIR378A, POU5F1P3, POU5F1P4, CCR2, TRAP, MIR3667, ERICD, CERNA3
